microRNA set: MAP7
Species: Homo sapiens
Database: miEAA, NPInter mature

microRNAs (44):
- hsa-miR-1202
- hsa-miR-124-3p
- hsa-miR-1245a
- hsa-miR-129-1-3p
- hsa-miR-129-2-3p
- hsa-miR-130a-3p
- hsa-miR-15a-3p
- hsa-miR-15b-3p
- hsa-miR-16-1-3p
- hsa-miR-16-2-3p
- hsa-miR-181d-5p
- hsa-miR-186-3p
- hsa-miR-195-3p
- hsa-miR-19a-3p
- hsa-miR-19b-1-5p
- hsa-miR-216a-3p
- hsa-miR-2355-5p
- hsa-miR-302a-3p
- hsa-miR-3133
- hsa-miR-3143
- hsa-miR-3166
- hsa-miR-3180-3p
- hsa-miR-383-5p
- hsa-miR-424-3p
- hsa-miR-497-3p
- hsa-miR-499a-3p
- hsa-miR-505-3p
- hsa-miR-539-5p
- hsa-miR-543
- hsa-miR-548a-5p
- hsa-miR-548b-3p
- hsa-miR-548c-3p
- hsa-miR-548d-3p
- hsa-miR-548i
- hsa-miR-548j-5p
- hsa-miR-548p
- hsa-miR-548s
- hsa-miR-599
- hsa-miR-616-3p
- hsa-miR-617
- hsa-miR-656-3p
- hsa-miR-6838-5p
- hsa-miR-758-3p
- hsa-miR-802
